cardiac septum morphogenesis
Rattus norvegicus, Gene Ontology annotations

The process in which the anatomical structure of a cardiac septum is generated and organized. A cardiac septum is a partition that separates parts of the heart.

Identifier: GO:0060411
Synonyms: heart septum morphogenesis
Parent terms: is a anatomical structure morphogenesis; part of cardiac chamber morphogenesis; part of cardiac septum development
Child terms with annotated genes: outflow tract septum morphogenesis (28); foramen ovale closure (2); ventricular septum morphogenesis (55); atrial septum morphogenesis (17)
Aspect: biological process
Evidence codes: IEA electronic annotation; ISO sequence orthology

Genes annotated directly (3):
- Hey1 (hes-related family bHLH transcription factor with YRPW motif 1): involved in, ISO
- Jag1 (jagged canonical Notch ligand 1): involved in, ISO
- Nkx2-5 (NK2 homeobox 5): involved in, ISO

Genes annotated directly: acts upstream of or within, ISO (8):
Chd7, Cited2, Dhrs3, Dnah11, Ift88, Mdm2, Mks1, Tp53

Genes annotated directly: involved in, IEA; ISO (5):
Bmp5 Bmp7 Hand1 Hey2 Notch1

Further genes annotated to more specific terms (73):
Egln1, Mir19a, Gata6, Gja5, Smad4, Heyl, Bmpr2, Gata4, Tgfbr1, Nrp2, Fgfrl1, Parva, Robo1, Slit3, Smad7, Acvr1, Hes1, Mir19b1, Mir106a, Nrp1, Rbpj, Rara, Fgf8, Fzd1, Mir92a2,
Notch2, Isl1, Nsd2, Bmpr1a, Nos3, Mir18a, Nfatc1, Smo, Tgfb2, Aplnr, Wnt11, Tbx3, Slit2, Msx2, Rarb, Eng, Smad6, Tbx2, Bmp4, Robo2, Nog, Adamts19, Rbm15, Cfc1, Vangl2,
Fzd2, Mir19b2, Mir20a, Sox11, Tbx20, Dvl3, Zfpm2, Sema3c, Pitx2, Tbx5, Tbx1, Sox4, Ccn1, Id2, Tgfbr2, Prox1, Mir17, Sav1, Mir92a1, Zfpm1, Lrp2, Fgfr2, Tgfbr3
